# mitotic cleavage furrow ingression

Organism: Caenorhabditis elegans
Source: Gene Ontology annotations
Aspect: biological process
Evidence codes: IMP mutant phenotype

Advancement of the mitotic cleavage furrow from the outside of the cell inward towards the center of the cell. The cleavage furrow acts as a 'purse string' which draws tight to separate daughter cells during mitotic cytokinesis and partition the cytoplasm between the two daughter cells. The furrow ingresses until a cytoplasmic bridge is formed.

Genes annotated directly (2):
- csc-1 (Chromosome segregation and cytokinesis defective protein 1): involved in, IMP PMID:12707312
- cyk-4 (Rac GTPase-activating protein 1): involved in, IMP PMID:26252513

Identifier: GO:1990386
Parent terms: is a cleavage furrow ingression; is a mitotic cytokinetic process
